# negative regulation of peptidase activity

Organism: Homo sapiens
Source: Harmonizome dataset GO Biological Process Annotations 2025
Set type: biological process
Association: gene-biological process associations from curated gene annotations
Measurement: association by literature curation

Any process that stops or reduces the rate of peptidase activity, the hydrolysis of peptide bonds within proteins. (Gene Ontology, GO_0010466)

Genes (24):
- GAPDH (glyceraldehyde-3-phosphate dehydrogenase)
- ECM1 (extracellular matrix protein 1)
- SERPINB6 (serpin family B member 6)
- EPPIN (epididymal peptidase inhibitor)
- SERPINE1 (serpin family E member 1)
- SPOCK1 (SPARC (osteonectin), cwcv and kazal like domains proteoglycan 1)
- CST3 (cystatin C)
- SPOCK2 (SPARC (osteonectin), cwcv and kazal like domains proteoglycan 2)
- CSTA (cystatin A)
- TIMP1 (TIMP metallopeptidase inhibitor 1)
- TIMP2 (TIMP metallopeptidase inhibitor 2)
- CSTB (cystatin B)
- FETUB (fetuin B)
- CRB2 (crumbs cell polarity complex component 2)
- SERPINB1 (serpin family B member 1)
- SPOCK3 (SPARC (osteonectin), cwcv and kazal like domains proteoglycan 3)
- VTN (vitronectin)
- C1D (C1D nuclear receptor corepressor)
- SERPINB3 (serpin family B member 3)
- SERPINB4 (serpin family B member 4)
- SERPINB8 (serpin family B member 8)
- UBXN1 (UBX domain protein 1)
- SERPINB9 (serpin family B member 9)
- SERPINB13 (serpin family B member 13)

Link: http://amigo.geneontology.org/amigo/term/GO:0010466
